lymph gland development
Drosophila melanogaster, Gene Ontology annotations

The process whose specific outcome is the progression of the lymph gland over time, from its formation to the mature structure. The lymph gland is one of the sites of hemocyte differentiation. It consists of three to six bilaterally paired lobes that are attached to the cardioblasts during larval stages, and it degenerates during pupal stages.

Identifier: GO:0048542
Parent terms: is a hematopoietic or lymphoid organ development; is a gland development
Child terms with annotated genes: larval lymph gland hemopoiesis (25)
Aspect: biological process
Evidence codes: IMP mutant phenotype

Genes annotated directly (26):
- Antp (Antennapedia): involved in, IMP PMID:17361183
- dpp (decapentaplegic): involved in, IMP PMID:15286786
- ecd (ecdysoneless): involved in, IMP PMID:11846478
- foxo (forkhead box, sub-group O): involved in, IMP PMID:22510984
- gig (gigas): involved in, IMP PMID:22510984
- htl (heartless): involved in, IMP PMID:15286786
- InR (Insulin-like receptor): involved in, IMP PMID:22510984
- kuz (kuzbanian): involved in, IMP PMID:16713197
- N (Notch): involved in, IMP PMID:15286786
- Pen (Pendulin): involved in, IMP PMID:8224829
- Pi3K92E (Phosphatidylinositol 3-kinase 92E): involved in, IMP PMID:22510984
- pnr (pannier): involved in, IMP PMID:15286786; IMP PMID:15975941
- prod (proliferation disrupter): involved in, IMP PMID:8224829
- Pten (Phosphatase and tensin homolog): involved in, IMP PMID:22510984
- Pvf2 (PDGF- and VEGF-related factor 2): involved in, IMP PMID:28322737
- Pvr (PDGF- and VEGF-receptor related): involved in, IMP PMID:28322737
- RpS21 (Ribosomal protein S21): involved in, IMP PMID:8224829
- SmD3 (Small ribonucleoprotein particle protein SmD3): involved in, IMP PMID:8224829
- srp (serpent): involved in, IMP PMID:15286786; IMP PMID:20876645
- Stat92E (Signal-transducer and activator of transcription protein at 92E): involved in, IMP PMID:28322737
- tin (tinman): involved in, IMP PMID:15286786; IMP PMID:15975941
- Tsc1 (Tsc1): involved in, IMP PMID:22510984
- tup (tailup): involved in, IMP PMID:17371844
- ush (u-shaped): involved in, IMP PMID:16730345
- wg (wingless): involved in, IMP PMID:15286786
- zfh1 (Zn finger homeodomain 1): involved in, IMP PMID:16455308

Further genes annotated to more specific terms (17):
pnt, sty, Marf, Ser, upd3, Drp1, Raf, pyr, asrij, upd2, Ras85D, lz, heix, mTor, ths, hop, rl
